Gene set: PMC4216471 F4
Species: Homo sapiens
Database: Enrichr library PFOCR Pathways 2023
Study: PMC4216471
Set type: genes read from a pathway figure of a published paper
Resource: https://pfocr.wikipathways.org/

Genes (26):
ACVR2A, ACVR2B, CCN2, CDH1, CXCR4, EOMES, FN1, FOXA2, FOXH1, GATA4, GATA6, GSC, GSK3B, ID2, ID3, IFRD1, MIXL1, MMP2, NODAL, SMAD1, SMAD2, SMAD3, SMAD4, SMAD6, SNAI2,
SOX17
